Disease: autosomal recessive intellectual developmental disorder 27
Species: Danio rerio
Database: Alliance of Genome Resources disease annotations
Description: An autosomal recessive intellectual developmental disorder that has material basis in homozygous mutation in the LINS gene (LINS1) on chromosome 15q26.
Identifier: DOID:0081193
Synonyms: INTELLECTUAL DISABILITY, AUTOSOMAL RECESSIVE 27; LINS1-related condition; mental retardation, autosomal recessive 27; MRT27
Parent terms: is a autosomal recessive intellectual developmental disorder
Evidence codes: IEA electronic annotation

Associated genes (1):
- lins1 (lines homolog 1): implicated via orthology, IEA based on LINS1 (Hsa)
